Organism: Homo sapiens
Source: miEAA, miRTarBase mature

microRNAs (23):
hsa-miR-1205 hsa-miR-1299 hsa-miR-134-5p hsa-miR-1909-3p hsa-miR-3118 hsa-miR-3121-5p hsa-miR-3148 hsa-miR-3156-5p hsa-miR-335-5p hsa-miR-3688-3p hsa-miR-4418 hsa-miR-5002-3p hsa-miR-509-3-5p hsa-miR-509-5p hsa-miR-548e-5p hsa-miR-6124 hsa-miR-6128 hsa-miR-6132 hsa-miR-6722-3p hsa-miR-6807-5p hsa-miR-6836-5p hsa-miR-8055 hsa-miR-875-3p

microRNA set: SMOC2
